# protein complex scaffold

Organism: Homo sapiens
Source: Harmonizome dataset GO Molecular Function Annotations 2015
Set type: molecular function

Functions to provide a physical support for the assembly of a multiprotein complex. (Gene Ontology, GO_0032947)

Genes (62):
AKAP13, AKAP6, AKAP9, ARRB2, AXIN1, CAPN3, CARD10, CAV1, CAV3, CD3E, CD3G, CHCHD3, CNOT1, DEDD2, DLG1, DLG5, DUSP19, EIF3B, G3BP2, GRIP1, GRIP2, HOMER1, HOMER2, ISCU, ITSN1,
KLHL17, KSR1, LAMTOR1, LAMTOR2, LAMTOR3, LAMTOR4, LAMTOR5, LDLRAP1, MAGI1, MAGI2, MAGI3, MAP2K2, MAPK8IP1, MAPK8IP2, MAPK8IP3, MMS19, MPP7, NCK1, NCK2, NHERF1, NUP62, PKP2, RACK1, RGS14, ROPN1B,
SASH1, SEPTIN2, SHANK1, SHANK2, SHANK3, SLC9A1, SMARCD1, SPAG9, TELO2, WWC1, WWC2, WWC3

Link: http://amigo.geneontology.org/amigo/term/GO:0032947
